# FOXP2 (forkhead box P2)

Organism: Homo sapiens
Source: ChEA3 tissue library, fibroblast
Content: genes co-expressed with the factor in samples of this tissue

Co-expressed genes (300):
CDKL1, SLC26A4, ZNF414, CD3G, ZNF66, CELF5, LMO3, STK31, ALG14, SLC25A48, PPIL6, GPLD1, DOK2, RHD, EMX2, AC091493.1, SUZ12P1, SFI1, RPS3AP46, DLX6, HTATSF1P1, RP1-34L19.1, DPP6, LYPD4, AMER3,
RP11-628J14.1, CFAP157, LGI1, RSRC1, DAW1, UBTFL11, POU2F3, GPR35, TNIP3, C16orf54, HIF3A, TRIM72, TTC39C, MDGA2, GCM1, CACNA1E, RP11-503N18.5, USF1, NIFKP4, LRRC4C, AC083899.1, CTD-2062F14.2, MPZL3, FAM76A, SCUBE1,
RP11-350G24.2, MS4A2, BROX, RP11-451G4.2, ZNF320, HNF1B, ZBTB20, ZNG1E, CACNA1A, MTHFD2P1, LLNLF-187D8.1, ZNF333, CACNA1D, ZSWIM1, SP110, KCNMB1, SIX3, PCDH17, AC002429.5, GDPGP1, MSX1, PEAK3, U2AF1L4, ZNF285, ZNF578,
LTB4R, ZNF891, CNR2, ASGR1, SULT1A1, TIPE1, OPRK1, SERAC1, PER2, XKR4, PGBD4, SYT12, CCNDBP1, ZNF268, PIGX, FBXO48, KB-1980E6.2, CELF4, HMGN1P14, AFMID, ZNF688, MS4A10, FKBP9P1, ANKRD13D, TNFRSF25,
PCDHB1, NPAS3, KXD1, LRRC37A, ZC2HC1C, MOGAT3, RAB12, ITGAX, CD226, NOVA1, ZBTB25, ELAVL3, ATP8A2, AC074141.3, PPIAL4G, RP11-44M6.3, FAM110D, SHROOM1, PCDHGB6, MYH7B, FAR2P1, GPR83, SAMD3, MIA2, METTL16,
DAAM1, ZNF397, H2BC26, RAB2B, FOXB1, BTBD7P1, EMP2, SRGAP2B, ZNF284, ADNP, RSKR, HINT3, PDE11A, BTN3A2, FBXL17, KLHL30, ANKS4B, ZNF483, CICP27, EFR3B, DCLRE1C, SKIDA1, RP11-154D6.2, GRIA4, MIR9-1HG,
ABCD4, BPNT1, RND1, ZNF652, NEK5, SLC29A4, SPATA4, CCNC, DNASE1, GJD2, MARVELD3, SLITRK4, PAX6, IL5RA, IL1RAPL1, FUT2, LANCL3, GPATCH2, ANO5, ZDHHC15, LIPH, HNRNPA1P54, C6orf132, AC008686.1, KHDRBS2,
PPIE, BCL10, PRCP, SPATA17, ADRB1, OR8B5P, RBFOX3, HNRNPA1P40, KCNJ15, EYA1, USP27X, NOL4, STRIP2, HOOK2, CCDC170, SLC30A7, CRPPA, ERBB3, SCRG1, KCNJ3, RAD52, RP11-123C21.2, FMR1, FGF12, LILRA5,
RND2, ABC7-42418200C9.1, EMCN, ZNF527, SAMD12, SLC41A2, DCP1A, MON1B, TCEANC, RP5-994D16.11, C9orf78, TRIM41, PPM1N, GRM3, MEIOC, RP5-928E24.4, ELAPOR1, RGS9, C2orf68, RREB1, ZNF200, FCGR2A, IRF4, TRIM38, PTGIR,
MAS1, KLLN, NOG, PTAFR, MAPKBP1, HEPACAM, ZYG11A, GPR157, GNPTAB, BCDIN3D, DCUN1D3, SLC35F1, ZNF280B, RRN3P3, AC000367.1, TIMM50, PAK5, DOCK8, FILIP1, CNKSR2, RP11-334E6.2, MIR1915HG, GAN, TOX4, HOMER2,
SLC16A10, ACSF3, AC004386.4, CCNL1, HAUS5, MMACHC, PLAG1, NPFFR1, STARD9, FAM110B, SLC3A1, CEP152, FAM234B, PLD5, ARID3A, ICA1L, STAG2, DSTNP1, BAG4, DNAJB5P1, SLITRK1, GPALPP1, ITPRIPL1, SHOX, RP11-113I24.1,
VRK3, TRIML2, KLHL33, CSF2RA, CDC42SE2, SCYL3, NDRG2, CCR4, LDAF1, RIPPLY3, MIX23, OR7E126P, SHISA9, RNF122, DR1, CAMK2B, NKX3-1, DENND4A, ZNF546, RP11-111M22.2, PPARA, SRSF4, STXBP4, PRKN, SLC36A2
